Organism: Homo sapiens
Source: ChEA3 tissue library, brain
Content: genes co-expressed with the factor in samples of this tissue

Co-expressed genes (300):
TFAP2B, HES6, LZTS1, GADD45G, CDKN1C, ELAVL3, RGS16, CLDN5, TAGLN3, POU2F2, DLL3, RTN4RL2, TUBB2B, RHOU, UNCX, DYNLT4, ASCL1, CD24, H3-3A, TUBA4B, INSM1, RP11-546B8.6, PHF21B, LMX1B, POU3F4,
STOML3, KCNH2, REM2, ADGRG1, NUMBL, ASCL2, ACTG1, RBP1, DCC, SSBP3, PCBP2, NR2F1, EBF1, GPR62, RAET1L, NHLH1, POU4F1, JPT1, GDAP1L1, AFAP1, TFAP2A, SRRM4, GSE1, NKAIN4, MFNG,
TUBAP2, BCL7A, FAM110A, RP11-366M4.14, FIMP1, RP11-366M4.19, VAX2, CTD-2587H24.1, PDPN, DGCR6, TRAF4, MEX3A, OLIG3, DAQB-143M3.10, ATP6V1G1, OR6C73P, RNF122, AC023274.6, GALNT18, KHDC1P1, MAP6, RPS4XP22, NR2F2, RCOR2, XXBAC-BCX105D18.9,
PCDHB2, PPT2-EGFL8, CHRNA3, TMEM169, IER5L, RP11-432M8.16, EYA2, CSNK1E, RP1-128O3.6, TMEM61, DNM1P24, PNRC1, RP5-1050K3.3, DNM1P48, DUX4L20, DUX4L22, DUX4L23, DUX4L24, CBFA2T2, CFL1, NEUROD4, DPYSL4, RP13-177J6.3, RP11-480G7.3, RP1-138A5.2,
RP5-831C21.1, NME1P1, OR8K1, RP4-666O22.3, HNRNPDP2, EIF1, PCBP4, SERF1B, RP11-121C1.1, SMARCA4, TRBV6-6, RP11-321E2.6, MTND4P28, AC006328.9, KRTAP9-4, KRTAP9-3, PRAMEF11, HS6ST1, RP11-47A17.2, RP4-801G22.2, TRGV11, RP5-905H7.4, RP11-665E10.3, APOBEC3AP1, RP11-284L19.1,
NEFMP1, PRAMEF28P, TPRX2, TBC1D3P4, MYCLP1, RP11-448N11.1, MTCYBP9, RP11-432M8.20, RP11-489M13.2, IGLV3-29, RP11-574K11.31, OR51A9P, RP13-177J6.1, RP13-177J6.2, CTD-2127O16.2, DEFB115, RP11-168P6.2, IGFL1P2, RP11-500M10.1, AP1S2, TMEM167AP1, PRYP4, TRAJ49, RP11-393K12.4, RP11-421B23.2,
RP11-701B6.1, LL22NC03-30E12.13, MRPS35P2, RP6-29D12.2, TRBV6-3, RP11-5P18.3, RP11-478L17.1, RP11-760D2.9, RP11-344N17.13, RP11-366M4.18, IGHVIII-25-1, KB-1410C5.4, DEFB117, RP11-382N13.6, RP5-824H1.1, RP11-630H24.3, RP11-432M8.3, RP11-654F3.1, OR4P4, RP11-149P14.1, RP11-266I3.7, DUX4L8, CTD-2335L22.6, RP11-23B5.2, AC004062.2,
KRTAP12-3, OR52Y1P, SSX19P, KRTAP9-9, RP5-866L20.2, AC027124.3, RP1-302D9.5, RP11-311H10.7, CYCSP20, RP11-507A3.1, RP11-464I4.1, POLR3KP1, AP000351.4, RP6-14C6.3, FAM8A2P, BORCS8P1, RP11-60C6.6, RP11-73B2.3, RPL36P1, CASZ1, RP1-139G21.4, RPL9P15, RP11-321E2.11, IGHV3-33-2, DUX4L1,
DUX4L2, DUX4L3, DUX4L5, DUX4L6, CT476828.1, CT476828.10, CT476828.12, CT476828.13, CT476828.14, CT476828.16, CT476828.17, CT476828.18, CT476828.19, CT476828.2, CT476828.23, CT476828.24, CT476828.25, CT476828.3, CT476828.4, CT476828.6, CT476828.9, CDCA4P3, RP11-42I10.3, RP11-432M8.7, TOMM22P1,
CYCSP30, CYP2C60P, DNM1P30, RP11-369K17.2, RP1-203C2.4, TSPY25P, RP11-91I11.1, TRAJ57, KDM6B, IGKV1D-37, RP11-609L23.3, MTND3P3, TRBV22OR9-2, MTND5P34, AC138517.5, AC132479.4, MTND1P18, DPH3P2, GS1-466O4.3, RP11-362M19.1, RP11-88L20.1, CLUHP11, AC005042.3, BOLA3P2, SYF2P1,
RP13-483F6.2, RP11-358N4.5, RP11-18O11.2, AC087651.1, RPL31P9, RP11-639F1.1, REREP2Y, RP11-683L23.6, RPL23AP76, CTD-2345H1.1, RP11-536C10.5, CSHL1, RP1-209B9.2, RP5-1077B9.5, IGKV2OR22-3, RP11-449D8.3, RP11-44I10.5, SLC25A1P4, RP11-677O4.5, AF238378.7, KB-1125A3.14, AC010492.4, TRBV23OR9-2, RP5-1014O16.1, CTD-2331H12.9,
RPS28P1, RP11-160C18.4, IGLV10-67, RP11-290L1.7, SULT1C2P2, RP4-630C24.1, FTLP18, GPM6BP3, RP5-1014O16.9, TRBV25OR9-2, FAM90A21P, RP11-598G2.1, FCF1P9, RP11-616M22.10, PRRC2CP1, PRAMEF13, RP11-382A18.3, AC007967.4, IGKV2OR22-4, ELOCP13, AC009892.9, ELOCP15, ELOCP8, RP3-468B3.4, AP000350.8

Transcription factor: TLX3 (T cell leukemia homeobox 3)
